pancreatic adenocarcinoma
Xenopus laevis, Alliance of Genome Resources disease annotations

A pancreatic carcinoma that derives from epithelial cells of glandular origin.

Identifier: DOID:4074
Synonyms: adenocarcinoma of the pancreas; pancreas adenocarcinoma
Parent terms: is a adenocarcinoma; is a pancreatic carcinoma
Child terms with annotated genes: pancreatic ductal adenocarcinoma (42); pancreatic acinar cell adenocarcinoma (2)
Evidence codes: IEA electronic annotation

Associated genes (35):
- adgrb1.L (adhesion G protein-coupled receptor B1 L homeolog): marker via orthology, IEA based on ADGRB1 (Hsa)
- adgrb1.S (adhesion G protein-coupled receptor B1 S homeolog): marker via orthology, IEA based on ADGRB1 (Hsa)
- ccnd1.L (cyclin D1 L homeolog): marker via orthology, IEA based on CCND1 (Hsa)
- ccnd1.S (cyclin D1 S homeolog): marker via orthology, IEA based on CCND1 (Hsa)
- cdk4.S (cyclin-dependent kinase 4 S homeolog): implicated via orthology, IEA based on CDK4 (Hsa)
- cdk6.L (cyclin-dependent kinase 6 L homeolog): implicated via orthology, IEA based on CDK6 (Hsa)
- cdk6.S (cyclin-dependent kinase 6 S homeolog): implicated via orthology, IEA based on CDK6 (Hsa)
- cxcr4.L (C-X-C motif chemokine receptor 4 L homeolog): implicated via orthology, IEA based on CXCR4 (Hsa)
- cxcr4.S (C-X-C motif chemokine receptor 4 S homeolog): implicated via orthology, IEA based on CXCR4 (Hsa)
- e2f1.L (E2F transcription factor 1 L homeolog): implicated via orthology, IEA based on E2F1 (Hsa)
- e2f1.S (E2F transcription factor 1 S homeolog): implicated via orthology, IEA based on E2F1 (Hsa)
- gstt1.L (glutathione S-transferase theta 1 L homeolog): implicated via orthology, IEA based on GSTT1 (Hsa)
- hrg.L (histidine rich glycoprotein L homeolog): marker via orthology, IEA based on HRG (Hsa)
- jak1.L (Janus kinase 1 (a protein tyrosine kinase) L homeolog): implicated via orthology, IEA based on JAK1 (Hsa)
- jak1.S (Janus kinase 1 (a protein tyrosine kinase) S homeolog): implicated via orthology, IEA based on JAK1 (Hsa)
- map2k1.L (mitogen-activated protein kinase kinase 1 L homeolog): marker via orthology, IEA based on MAP2K1 (Hsa) | implicated via orthology, IEA based on MAP2K1 (Hsa)
- map2k1.S (mitogen-activated protein kinase kinase 1 S homeolog): implicated via orthology, IEA based on MAP2K1 (Hsa) | marker via orthology, IEA based on MAP2K1 (Hsa)
- mapk1.L (mitogen-activated protein kinase 1 L homeolog): marker via orthology, IEA based on MAPK1 (Hsa)
- mapk1.S (mitogen-activated protein kinase 1 S homeolog): marker via orthology, IEA based on MAPK1 (Hsa)
- mapk10.L (mitogen-activated protein kinase 10 L homeolog): implicated via orthology, IEA based on MAPK10 (Hsa)
- mapk10.S (mitogen-activated protein kinase 10 S homeolog): implicated via orthology, IEA based on MAPK10 (Hsa)
- mapk8.L (mitogen-activated protein kinase 8 L homeolog): marker via orthology, IEA based on MAPK8 (Hsa)
- mapk8.S (mitogen-activated protein kinase 8 S homeolog): marker via orthology, IEA based on MAPK8 (Hsa)
- nfkb1.L (nuclear factor of kappa light polypeptide gene enhancer in B-cells 1 L homeolog): marker via orthology, IEA based on NFKB1 (Hsa)
- nfkb1.S (nuclear factor of kappa light polypeptide gene enhancer in B-cells 1 S homeolog): marker via orthology, IEA based on NFKB1 (Hsa)
- plat.L (plasminogen activator, tissue L homeolog): marker via orthology, IEA based on PLAT (Hsa)
- rac1.L (Rac family small GTPase 1 L homeolog): implicated via orthology, IEA based on RAC1 (Hsa)
- raf1.L (Raf-1 proto-oncogene, serine/threonine kinase L homeolog): implicated via orthology, IEA based on RAF1 (Hsa)
- raf1.S (Raf-1 proto-oncogene, serine/threonine kinase S homeolog): implicated via orthology, IEA based on RAF1 (Hsa)
- ralbp1.L (ralA binding protein 1 L homeolog): implicated via orthology, IEA based on RALBP1 (Hsa)
- ralbp1.S (ralA binding protein 1 S homeolog): implicated via orthology, IEA based on RALBP1 (Hsa)
- smad7.L (SMAD family member 7 L homeolog): implicated via orthology, IEA based on SMAD7 (Hsa)
- smad7.S (SMAD family member 7 S homeolog): implicated via orthology, IEA based on SMAD7 (Hsa)
- vegfc.L (vascular endothelial growth factor C L homeolog): marker via orthology, IEA based on VEGFC (Hsa)
- vegfc.S (vascular endothelial growth factor C S homeolog): marker via orthology, IEA based on VEGFC (Hsa)

Further genes annotated to more specific terms (38):
tgfbr1.S hspa8.L cd59.L pik3cg.S tgfb1.L tgfb2.L ptprm.L pld1.S smad2.L foxm1p.L agr2.L smad2.S tgfb2.S pld1.L pik3cg.L calr.S pik3r2.S ptprm.S fubp1.S vegfd.L glipr2.L akr7a2.S ptprb.S foxm1.S ptprb.L
agr2.S vnn2.L pik3r2.L tgfb1.S braf.L fubp1.L rala.L tgfbr1.L braf.S glipr2.S got1.S akr7a2.L calr.L
